Organism: Homo sapiens
Source: Probes & Drugs

Targets (4):
- DHFR (dihydrofolate reductase): biochemical pActivity 6.47
- FOLA: biochemical pActivity 5.34
- THYA: biochemical pActivity 7.85
- TYMS (thymidylate synthetase): biochemical pActivity 8.0

Compound: PD081703
